Set: Alpha4 beta1 integrin signaling events
Species: Homo sapiens
Database: Harmonizome dataset PID Pathways
Link: http://public.ndexbio.org/#/network/aa07df5d-6187-11e5-8ac5-06603eb7f303
Set type: pathway
Association: protein-pathway associations from curated pathways
Measurement: association by literature curation

Genes (32):
- ABI1 (abl interactor 1)
- ADAM28 (ADAM metallopeptidase domain 28)
- ARF6 (ARF GTPase 6)
- BCAR1 (BCAR1 scaffold protein, Cas family member)
- CD14 (CD14 molecule)
- CD81 (CD81 molecule)
- CRK (CRK proto-oncogene, adaptor protein)
- DOCK1 (dedicator of cytokinesis 1)
- FN1 (fibronectin 1)
- GIT1 (GIT ArfGAP 1)
- IGSF8 (immunoglobulin superfamily member 8)
- ITGA4 (integrin subunit alpha 4)
- ITGB1 (integrin subunit beta 1)
- JAM2 (junctional adhesion molecule 2)
- JAML (junction adhesion molecule like)
- MDK (midkine)
- MYH2 (myosin heavy chain 2)
- PRKACA (protein kinase cAMP-activated catalytic subunit alpha)
- PRKACB (protein kinase cAMP-activated catalytic subunit beta)
- PRKAR1A (protein kinase cAMP-dependent type I regulatory subunit alpha)
- PRKAR1B (protein kinase cAMP-dependent type I regulatory subunit beta)
- PTK2B (protein tyrosine kinase 2 beta)
- PTPRA (protein tyrosine phosphatase receptor type A)
- PXN (paxillin)
- RAC1 (Rac family small GTPase 1)
- SPP1 (secreted phosphoprotein 1)
- SRC (SRC proto-oncogene, non-receptor tyrosine kinase)
- THBS1 (thrombospondin 1)
- THBS2 (thrombospondin 2)
- TLN1 (talin 1)
- VCAM1 (vascular cell adhesion molecule 1)
- YWHAZ (tyrosine 3-monooxygenase/tryptophan 5-monooxygenase activation protein zeta)
